Organism: Homo sapiens
Source: Harmonizome dataset COMPARTMENTS Curated Protein Localization Evidence Scores 2025
Set type: cellular component
Association: protein-cellular component associations by integrating evidence from manual literature curation
Measurement: association by literature curation

Genes (58):
S100P, AOC3, SLC38A4, USH1C, MYO1A, CUBN, FSCN1, ESPN, CBLIF, MYO7B, ENPP7, ANGPT1, TEK, CALML4, ANKS4B, TBC1D10A, VIL1, SPEF1, CDHR2, CDHR5, ITGB3, AMN, PDPN, ITGAV, RAPGEF3,
CLIC4, CLRN1, TPRN, MSN, GRXCR2, PODXL, PPP1R9B, EZR, RDX, ATP6V1B1, SLC6A6, CD44, LRRK2, NHERF1, SLC7A8, SLC7A5, VCAM1, PDGFA, SYTL1, JAM3, ICAM2, HYAL2, MYO7A, PROM1, MYO1D,
MYO1F, FSCN3, STARD10, MYO1G, MYO1E, MYO1H, PROM2, MYO1B

Set: Microvillus
Thin cylindrical membrane-covered projections on the surface of an animal cell containing a core bundle of actin filaments. Present in especially large numbers on the absorptive surface of intestinal cells. (Gene Ontology, GO_0005902)
Link: http://amigo.geneontology.org/amigo/term/GO:0005902
